# RIOX2

Organism: Homo sapiens
Source: miEAA, miRTarBase mature

microRNAs (14):
hsa-miR-124-3p, hsa-miR-16-5p, hsa-miR-183-3p, hsa-miR-216b-3p, hsa-miR-4452, hsa-miR-4496, hsa-miR-4760-3p, hsa-miR-4796-5p, hsa-miR-603, hsa-miR-651-3p, hsa-miR-6516-3p, hsa-miR-7-5p, hsa-miR-8485, hsa-miR-92a-3p
